GO term: sulfur compound metabolic process
Species: Homo sapiens
Database: Gene Ontology annotations
Description: The chemical reactions and pathways involving the nonmetallic element sulfur or compounds that contain sulfur, such as the amino acids methionine and cysteine or the tripeptide glutathione.
Identifier: GO:0006790
Synonyms: sulfur metabolism; sulphur metabolic process; sulphur metabolism
Parent terms: is a metabolic process
Child terms with annotated genes: sulfur amino acid metabolic process (34); sulfate assimilation (2); acyl-CoA metabolic process (91); glutathione metabolic process (55); biotin metabolic process (4); lipoate metabolic process (2); coenzyme A metabolic process (18); thiocyanate metabolic process (3); sulfur oxidation (4); sulfide oxidation (4); alkanesulfonate metabolic process (11); S-methylmethionine metabolic process (1); thiamine-containing compound metabolic process (7); sulfur compound biosynthetic process (105); sulfur compound catabolic process (39); S-adenosylmethionine metabolic process (16); 3'-phosphoadenosine 5'-phosphosulfate metabolic process (16); sulfation (16); hydrogen sulfide metabolic process (3)
Aspect: biological process
Evidence codes: IBA biological aspect of ancestor; IDA direct assay; IEA electronic annotation; NAS non-traceable author statement

Genes annotated directly (14):
- ARSG (arylsulfatase G): involved in, IDA PMID:18283100
- GAL3ST4 (galactose-3-O-sulfotransferase 4): involved in, NAS PMID:11333265
- CHST7 (carbohydrate sulfotransferase 7): involved in, IDA PMID:10913333; IBA; IEA
- CHST4 (carbohydrate sulfotransferase 4): involved in, IDA PMID:10330415; IBA; IEA
- SULT1C3 (sulfotransferase family 1C member 3): involved in, IDA PMID:28992322; IEA
- CHST9 (carbohydrate sulfotransferase 9): involved in, IDA PMID:11445554
- CHST1 (carbohydrate sulfotransferase 1): involved in, IDA PMID:10330415; IBA; IEA
- CHST2 (carbohydrate sulfotransferase 2): involved in, IDA PMID:9722682; IBA; IEA
- GAL3ST3 (galactose-3-O-sulfotransferase 3): involved in, NAS PMID:11323440
- CHST6 (carbohydrate sulfotransferase 6): involved in, IDA PMID:11352640; IBA; IEA
- CHST3 (carbohydrate sulfotransferase 3): involved in, IDA PMID:9883891; IBA; IEA
- CHST8 (carbohydrate sulfotransferase 8): involved in, IDA PMID:11445554
- CHST5 (carbohydrate sulfotransferase 5): involved in, IDA PMID:10491328; IBA; IEA
- SUOX (sulfite oxidase): involved in, IBA; IEA

Genes annotated directly: involved in, IEA (11):
SULT1A4 SULT2A1 SULT1A2 SULT1C2 SULT1C4 SULT2B1 CDO1 SULT1A3 SULT1B1 SULT1A1 SULT1E1

Further genes annotated to more specific terms (230):
BHMT LIAS GSTM5 GSTO1 FITM2 SLC25A10 NME1 AHCYL2 TST MMACHC GCDH MTHFR NUDT8 ACSF2 GLRX2 FAR1 BCKDHB NIT1 GSTT2B MPO TXN2 MTR GSTT4 TECR OPLAH
AHCYL1 MMUT GCLM CHAC2 CSAD HMGCS1 MRI1 GGT2P GGTA1 GSTT2 ACOT12 GLYAT PMVK BTD MICAL1 GCLC ELOVL7 HMGCR GGTLC2 PANK3 DGAT2 ADI1 BCKDHA SNCA NUDT7
ACOT1 SUCLG2 GHR DPEP2 ELOVL1 GSTA5 FMO1 NUDT19 ACSM5 SOD1 PPCDC ACACA ACSM2A ACOT9 ACSL4 HLCS VNN1 FMO2 GPAT4 ACSBG1 DGAT1 GSTM3 MAT1A MPST ACACB
GSTT1 PANK1 PAPSS1 PDHA1 CPS1 HACD1 GSTP1 PAPSS2 GGTLC1 BLMH ACSS1 MTHFD1 HPGDS PDHA2 ACLY AGXT HSD17B12 ACSM1 GLO1 MVK ACOT11 ACOT2 CNDP2 PCCA THTPA
SLC19A2 TPK1 PDHX NOX4 GSR PDHB GSTO2 GNMT CBR4 GSTA2 GGT6 DPEP1 BPNT1 MICAL2 GGT3P PANK4 HACD2 MAT2A GSTZ1 ELOVL2 STAT5A BHMT2 MGST2 DLST MTAP
CHAC1 PANK2 PTER OGDH GGT1 GSTK1 LIPT2 ACSL3 ACAT1 MCCC2 MARS1 ELOVL6 DLD EPX FMO6P PPT1 MCCC1 ACSL5 ADO CROT ACP3 METTL16 ACSL1 ACOT6 ACSM4
LPO GSTA4 GSTM1 GSTM4 SLC27A2 ACSM2B FMO3 PPT2 GPX1 BPHL SLC25A19 PPCS GSTA1 MAT2B SUCLG1 ELOVL4 TKTL1 GGT7 APIP SULT6B1 ENOPH1 ACSS2 ELOVL3 GGTLC3 DBT
ACSF3 SULT4A1 ACOT8 HAGH DLAT HMGCS2 DPEP3 AHCY TPST1 DIP2A STAT5B MTRR ABHD14B ACSBG2 SLC1A1 GSTM2 MCEE SUCLA2 DCAKD COASY ENPP1 SQOR TPST2 SLC5A6 LOC344967
HTD2 ACSM3 FAR2 NIT2 CTNS G6PD THEM5 SLC1A2 CBS MLYCD GGT5 BAAT CTH OXSM SLC19A3 AKR1A1 ETHE1 ELOVL5 ACSL6 GSS TSTD1 NAT8 ACOT4 GSTA3 FASN
MVD ACOT7 ACSM6 GSTTP2 HSD17B4
